Organism: Macaca mulatta
Source: Gene Ontology annotations
Aspect: biological process
Evidence codes: IBA biological aspect of ancestor; IEA electronic annotation

Genes annotated directly: involved in, IEA (89):
ANO6, ATP2B1, ATP2B2, ATP2B3, ATP2B4, CACHD1, CACNA1A, CACNA1B, CACNA1C, CACNA1D, CACNA1E, CACNA1F, CACNA1G, CACNA1H, CACNA1I, CACNA1S, CACNA2D1, CACNA2D2, CACNA2D3, CACNA2D4, CACNB1, CACNB2, CACNB3, CACNB4, CACNG1,
CACNG2, CACNG3, CACNG4, CACNG5, CACNG7, CACNG8, CATSPER1, CATSPER3, CATSPER4, EDN1, EDNRA, EDNRB, FAIM2, GAS6, GRIN1, GRIN2A, HUS1, ITGAV, ITPR1, ITPR2, ITPR3, LOC114669859, LOC708234, MCOLN1, MCOLN2,
MCOLN3, MCU, OPRM1, ORAI1, ORAI2, ORAI3, PKD1, PKD1L3, PKD2, PKD2L1, PKDREJ, RYR1, RYR2, RYR3, SCN11A, SLC8A1, SLC8A2, SLC8A3, TMBIM1, TMBIM4, TMBIM6, TMC1, TMC2, TMCO1, TMEM37,
TRPA1, TRPC2, TRPM1, TRPM2, TRPM3, TRPM4, TRPM5, TRPM6, TRPM7, TRPV2, TRPV3, TRPV4, TRPV5, TRPV6

Genes annotated directly: involved in, IEA; IBA (9):
TRPC5, ATP2C2, ATP2C1, TRPC7, ATP2A3, SLC24A2, P2RX4, TRPC1, TRPC3

Genes annotated directly: involved in, IBA; IEA (8):
P2RX3, TRPC4, SLC24A3, TRPC6, SLC24A1, SLC24A4, ATP2A2, ATP2A1

Genes annotated directly: involved in, IBA (8):
P2RX1 SLC24A5 P2RX5 P2RX7 TMEM165 P2RX6 TRPM8 P2RX2

Further genes annotated to more specific terms (59):
AFG3L2, CCL19, CCL21, CCL3, CCR5, CCR7, CHERP, DDIT3, ERO1A, F2R, F6ZX97, GHITM, GP1BB, GP5, GP9, GRIN2B, GRIN2C, GRIN2D, HTR2A, HTR2B, HTR2C, IBTK, JPH1, JPH2, JPH3,
JPH4, LCK, LETM1, LETM2, MAIP1, MCUB, MCUR1, MICU1, MICU2, MICU3, NOL3, PLCB1, PLCB2, PLCB3, PLCB4, PLCE1, PLCG1, PLCG2, PLCH1, PLCH2, PLCL1, PLCL2, PTPRC, SLC25A12, SLC25A23,
SLC35G1, SLC8B1, SMDT1, TMEM38A, TMEM38B, TMEM65, TPCN2, TRPV1, WNT3A

GO term: calcium ion transmembrane transport
A process in which a calcium ion is transported from one side of a membrane to the other by means of some agent such as a transporter or pore.
Identifier: GO:0070588
Synonyms: calcium ion membrane transport; transmembrane calcium transport
Parent terms: is a calcium ion transport; is a monoatomic cation transmembrane transport
Child terms with annotated genes: mitochondrial calcium ion transmembrane transport (17); calcium ion transmembrane transport via high voltage-gated calcium channel (1); calcium ion transmembrane transport via low voltage-gated calcium channel (1); calcium ion transmembrane import into cytosol (74); calcium ion transport from cytosol to endoplasmic reticulum (3); calcium ion export across plasma membrane (7)
